# hemoglobin biosynthetic process (GO:0042541)

Organism: Rattus norvegicus
Source: miEAA, GO Annotations indirect mature

microRNAs (2):
rno-miR-206-3p, rno-miR-433-3p
